Gene signatures from one study
Organism: Homo sapiens
Source: MSigDB 2026.2.Hs, chemical and genetic perturbations
Publication: Casorelli I et al., PMID 16990782

Acute promyelocytic leukemia (APL) is a clonal expansion of hematopoietic precursors blocked at the promyelocytic stage. Gene expression profiles of APL cells obtained from 16 patients were compared to eight samples of CD34+-derived normal promyelocytes. Malignant promyelocytes showed widespread changes in transcription in comparison to their normal counterpart and 1020 differentially expressed genes were identified. Discriminating genes include transcriptional regulators (FOS, JUN and HOX genes) and genes involved in cell cycle and DNA repair. The strong upregulation in APL of some transcripts (FLT3, CD33, CD44 and HGF) was also confirmed at protein level. Interestingly, a trend toward a transcriptional repression of genes involved in different DNA repair pathways was found in APL and confirmed by real-time polymerase chain reactor (PCR) in a new set of nine APLs. Our results suggest that both inefficient base excision repair and recombinational repair might play a role in APLs development. To investigate the expression pathways underlying the development of APL occurring as a second malignancy (sAPL), we included in our study eight cases of sAPL. Although both secondary and de novo APL were characterized by a strong homogeneity in expression profiling, we identified a small set of differentially expressed genes that discriminate sAPL from de novo cases.

CASORELLI_ACUTE_PROMYELOCYTIC_LEUKEMIA_DN
Genes down-regulated in APL (acute promyeolocytic leukemia) blasts expressing PML-RARA fusion compared to normal promyeloblasts. Source: Table 2S.
653 genes: TARDBP, DSCC1, NUSAP1, TLCD3A, INPP4B, KYNU, BLVRA, APOC1, STOM, DDX3Y, CHEK1, ACIN1, POLQ, SLC2A10, SAMM50, CHAF1A, HSPA9, PSMD13, CHEK2, VOPP1, ZNF671, MREG, HSPA4, NFIB, COQ3, MCM7, VCL, SEC24C, DNAJC6, PFKL, TSR2, SNRPB, GALNT12, UQCRC1, DUS4L, RBFOX2, YKT6, JAKMIP2, SV2A, APOBEC3C, TM7SF2, SRI, PAFAH1B3, TIMELESS, FZD6, SLC25A4, RCC1L, C3orf52, PIM1, UPF3A, NUP93, APIP, SERPINE2, NUDT1, PGD, UTP14A, PAICS, NAXD, TMBIM1, CHMP4A, KDM5D, DKC1, STX7, GP1BB, NRIP1, LMNB2, NEFH, CC2D1A, WDR46, TBC1D4, FADS2, CD59, PLS1, MRM2, FDFT1, MTREX, SLC22A17, DCXR, GGA2, LSM14A, ETS2, NDC80, PDK3, SHQ1, ARFGAP2, GARS1, ECI2, INSIG1, ACOT2, IL9R, RAD54B, IP6K1, JPT2, TRAFD1, ABLIM1, DHCR7, CAVIN1, PAF1, SCD, GFI1B, ARID5B, PIN4, LAPTM4B, FUS, COIL, TACO1, TFPI, KIF22, BLMH, AKR1B1, LPCAT3, PPID, AURKA, CDC45, NOC3L, SRSF3, SRP54, PES1, MAOA, LOX, EIF4E2, CYP51A1, HOXA10, KIF2C, VCP, ACACA, CDC25C, MAD1L1, SRPK2, PSMC3, SNX5, CSF2RB, TUBB2B, FAM111A, CDC42BPA, DDAH1, DLC1, CLCN4, NUDC, BMAL2, CHTOP, PSMB6, PLK1, NEK9, ETFB, NCBP1, HPGD, NPR3, CREB3, EIF2S1, WARS1, SPINT2, RADX, PPA1, FAM174B, HADHA, MGAT3, POGLUT2, SERPINB6, KBTBD2, SKAP2, ALDOA, DHX9, CCNA2, SLC2A6, EIF5A, CYC1, NXF3, EPRS1, VNN2, ACAT2, MAPK14, LIF, RAPGEF6, AATF, TBL3, MELK, PFKM, CCNB1, NCAPG, BRCA1, NSDHL, KIF20A, DLAT, DLEU1, GPSM2, SSRP1, AURKB, ILKAP, PCYT1B, UPF1, SMS, SQSTM1, CEP15, HELLS, SNRNP40, DNAJC9, BCAP31, TUBB, AKR1C1, RPA1, CYP1B1, MUC1, GLOD4, MKI67, CEPT1, ADAM28, CIRBP, CHCHD3, CTNNBL1, SMC4, IL18BP, TUFM, EIF1AY, HACL2, ACSL3, FEN1, CCNB2, KIF11, LPIN1, PTGES2, CENPF, RPE, ACTR2, SNF8, ERG28, YBX1, CD84, ST7, TRO, CDK1, HPS4, TK1, LMNA, TMEM176B, DDX41, APOL3, FILIP1L, PDIA3, SRSF9, CDC123, RPL3, ZNF175, FEM1B, CTSL, FLOT1, MSMO1, POLD3, VWA5A, FZD5, ERO1A, CD40, CCT7, BEX3, EID1, RMND5B, CAMK1, LMAN2, MCM2, DNPH1, AACS, CDC6, PTK2, PRMT7, THBS1, GK, EXOC3, PSMC3IP, RTN3, SLC38A1, NEK2, HNRNPA1P3, HMGB3, PTGS1, ENTPD6, ITGA2B, TJP2, HMMR, UROS, GTF2H3, DSG2, SLC27A2, MEIS1, SNX4, SERBP1, COA7, DAG1, TMEM14A, PLEKHB2, TPD52, SUMO1, BIRC5, HNRNPA2B1, RALY, NNT, ENO1, ROCK2, ACOT9, GAPDH, RNASE2, ZWINT, ASPM, HSP90AB1, TPM1, ELOVL6, GATA2, GLO1, MAPRE2, RDX, HTATIP2, PDHB, MYH10, MRPS10, CDK9, RPS4Y1, NANS, SEPTIN2, TYMS, TTLL12, LMO2, QPRT, SNRNP25, DEPDC5, NCAPH2, GOT1, SLC18A2, HLA-DPA1, HNRNPD, BUB1B, CSE1L, SWAP70, LIN7C, TAF15, LGALS8, RRM2, ICAM1, DPPA4, CENPM, MVD, DVL2, EXOSC4, COPZ2, RRP1, CDHR1, BAZ1B, RBL1, STON1, DNAJC8, ARHGAP19, REX1BD, DPP4, RAB3GAP1, SQLE, CBR1, SCRN1, PRKAR2B, HNRNPH2, EIF3B, NASP, PEX2, TCAF1, ACTR3, PPP2R1B, ENSA, INPP1, GTSE1, XRCC5, GALE, TOP2A, MRM3, PRPF4, PLA2G4A, NCAPH, HOXA9, GUCY1B1, PRG2, MMRN1, BEX1, MYDGF, PIR, FADS1, TEDC2, XRCC6, EIF2B5, EXOSC2, MRPL12, RFC3, FOXM1, NCF1, SOCS2, PUS1, DLGAP5, TFR2, CAPZA2, CDKN3, TPI1, NADSYN1, FKBP4, RAP2B, ILRUN, KIFAP3, NME1, ARHGAP6, PFKP, NTRK1, LAPTM5, NDUFV1, LUC7L3, SNRPA1, TTC27, ACP1, PGK1, NUP155, VPS37C, MCM5, YWHAH, HMGA2, CENPA, PRC1, RAD23B, PIK3R3, SLF2, DYNC1LI1, STIL, PRR11, DHTKD1, RDH11, CLC, KPNA2, KIFC1, ESPL1, TAL1, HNRNPM, VDAC1, TECR, DHCR24, TRIP13, EBP, LDHA, ENOSF1, DNM1L, CMAS, ELOVL5, EIF5B, CKS1B, PSMA1, SFPQ, TRAP1, KLF1, FHL2, HNRNPH3, MAP7, PSMB5, HIRIP3, MECOM, TIMP3, GINS4, RRP9, ODC1, EDC3, HSD17B4, GLUD1, ENPP4, SLA, MACROD1, AARS1, HNRNPA1, KIF15, WDHD1, EIF2S3, SLC27A5, GMPS, TST, LSS, STXBP6, LDLR, ACTB, IDH3B, LMO4, ACLY, STIP1, ROBO1, NDN, G3BP1, VRK1, CEP55, AASS, EPX, STT3A, DHFR, CLGN, PRDX4, KEAP1, SERINC3, ALDH1A1, DHX15, ALDOC, ARF3, TIMM44, HADH, CD24P4, FUBP1, MLLT3, NPM1, LAT, GINS1, PKIA, CCT5, BUB3, EPB41L2, MCM4, SLC16A3, EED, VWF, TMEM97, ARPC4, HLA-DRB1, HPGDS, LAMP1, FAM30A, CD2BP2, ADIPOR2, CDC5L, AIFM1, CKAP4, RABGAP1, TADA2A, ORC1, C10orf95-AS1, ENO3, SF3A3, KPNB1, DNAJC17, MCM3, THG1L, TMEM106C, NUDT11, SFXN1, HMCES, ELP3, KLHDC3, TIMM10, SAFB, ASL, ATP5IF1, HEXIM1, PSAT1, CLN6, PDIA6, SNU13, DNAJC12, SLC25A1, ENO2, RFC4, HNRNPU, GLUL, ECI1, IDI1, SPAG5, PPP1R10, HMGCR, RECQL5, AARSD1, ACAT1, NONO, ASH2L, AP2M1, FAM124B, NOLC1, THOC6, CDC25A, FAM171A1, RYK, LARP4B, PSTPIP2, BAX, GRPEL1, PROS1, HSPD1, HDGFL3, PRSS23, SNRNP70, PPAN, LDHB, ILF3, CDC20, DDX18, CTDSPL, CLEC2B, HSP90AA1, ECHDC1, KDELR2, FDPS, KDM1A, GINS2, MRPL28, SNX17, CARMIL1, TBC1D31, PPIB, TCF4, HDC, GNAI1, PPM1G, PNRC2, IVNS1ABP, ABCF2, HNRNPAB, PICALM, GGCT, HNRNPUL2, HEATR6, CSRP1, FANCI, TIMM50, HNRNPF, G3BP2, RAB33A, EIF2S2, CENPE, HOXA7, RAD54L, SEMA3C, CTPS1, M6PR, NDUFS6, SSR1, POLA2, PCYT2, QTRT1, KIF4A, TSR1, MEF2C, RPN1, HMGCS1, LUC7L2, PLOD2, LUC7L, SHMT2, AAGAB, ATIC, BACE2, MTMR2, CTSZ, ABCC4, GSS, ATP6V0D1, RECQL4, PAWR, FBN1, TRIP6, ASB8, ZNF544

CASORELLI_ACUTE_PROMYELOCYTIC_LEUKEMIA_UP
Genes up-regulated in APL (acute promyeolocytic leukemia) blasts expressing PML-RARA fusion compared to normal promyeloblasts. Source: Table 2S.
176 genes: LONP2, H2AC18, UBE2D4, DUSP1, GPR183, STK17B, RGS2, RGCC, IGHG1, UTP14C, RBMS1, CFP, MT-ND4, MAP1LC3B, AGTPBP1, CHST11, PLSCR3, PSMA1, HCAR3, SMC5, AP1S2, TPBG, FCMR, KRT18, TLR2, AFF2, ZFAND5, CD44, CTSW, AZI2, MTARC2, ST3GAL5, KLF6, TRIB1, TMEM131, CD8A, SERPING1, MRPS30, IGLC2, NFKBIA, NDUFS4, SMURF2, NACA, STAB1, TOMM7, TSC22D3, WDFY3, ANKS1A, NDE1, GNLY, ID2, ZBTB43, RPL26P36, HBEGF, FNDC3B, NRIP3, HAL, AAK1, ARHGAP25, HGF, CFD, PTGDS, DENND5A, TCF7L2, H2BC12, CMAHP, LY75, PDE3B, H2BC21, MXRA7, SIN3B, MRC2, MRPL33, KAT6B, PLCB1, ANXA8, FLT3, MT1F, SIPA1L1, SF1, TCFL5, JUN, ZNF91, SPRY2, DMXL2, PRKCA, ARL4A, AUTS2, IGKV1D-13, TANK, VAMP1, S100P, UBBP1, GABRE, TRAPPC10, ZFP36, ITM2B, JAG1, FOSB, JMJD7-PLA2G4B, IGFBP7, HIC2, CBLB, ABHD3, IDUA, KLF2, NDST2, TIMP1, TCL1A, MED13L, BTG1, RNF11, PER1, FGF13, ATP1B1, IRS2, GLIPR1, NFIL3, FOS, IGHA1, SORL1, SAP30, SIK1, N4BP2L1, DRG1, MGST3, CSGALNACT2, RAP1GAP2, MST1P2, ZBTB18, EVI2A, CD33, PLAAT3, ZNF185, PLEKHA5, ZNF273, NR4A2, CD96, TGOLN2, TMEM243, ATP2B4, GLRX, IGKC, CITED2, PTPRE, SPEN, WASL, SIK3, NFYA, BCL11B, IGKV3-20, KLF10, SPSB3, ADA2, ATP6V1G1, NLRP1, ZMYM2, TOMM20, ZSWIM8-AS1, SLC31A2, CD3D, PRF1, GFI1, PLAGL1, ADGRE2, SND1, MYLIP, ZNF264, CEBPD, HELZ, XIST, ALCAM, WNT6, CCNA1, ZFAND6, COL4A5

CASORELLI_APL_SECONDARY_VS_DE_NOVO_DN
Genes down-regulated in secondary APL (acute promyelocytic leukemia) compared to the de novo tumors. Source: Table 2: downregulated in sAPL.
5 genes: RIOK3, MGC16275, GYS1, JAM3, RBM38

CASORELLI_APL_SECONDARY_VS_DE_NOVO_UP
Genes up-regulated in secondary APL (acute promyelocytic leukemia) compared to the de novo tumors. Source: Table 2: upregulated in sAPL.
40 genes: PTGER2, MCTP2, SLC24A3, FOSB, CSGALNACT1, TMX4, ARHGEF40, HDAC4, CAPN3, HP, ENTPD1, FOS, CEBPD, NAGPA, SLC36A1, GCA, TGFA, CLU, FCGRT, ENC1, NID1, CPQ, LAMC1, FZD2, FBN2, PLAAT3, OTULINL, TRIM27, TM6SF1, EVI2B, MAVS, TMEM35B, TFEC, ANXA5, MTARC1, DPM3, CNIH4, SLC38A6, SLFN12, KLF4
